Set: Secondary motor area, layer 1
Species: Mus musculus
Database: Enrichr library Allen Brain Atlas
Set type: genes expressed above or below the brain average in a brain structure
Resource: http://www.brain-map.org/

Up-regulated or higher (301):
Acap1, Acer3, Acsm3, Adgrd1, Adra2c, AIM1, Alkbh7, Angpt4, Anxa1, Aoc3, Ap1ar, Apcs, Aqp2, Arhgap10, Arpp19, Art1, Asb1, Atg9a, Atoh8, Baiap2l2, Blvrb, Bmp1, Btn2a2, C10ORF32, C12ORF73,
C17ORF53, C17ORF58, C1ORF52, C2ORF49, C8ORF46, C8ORF74, Ca5a, Camk1g, Carf, Casc3, Ccng2, Cct6b, Cd3g, Cdc26, Cdca3, Cdk2ap2, Cdkn2a, Cebpe, Cenpi, Chd1, Chd1l, Chit1, CLEC18B, Cox18, Crygs,
Csgalnact1, Cst8, Cstf3, Ctdp1, Ctnnd2, Cuzd1, Cxcl17, CXORF65, CXORF66, Cyb5d1, Cyb5r4, Cyp24a1, Cyth2, Dact2, Dcstamp, Ddn, Ddx3y, Dek, Dhx16, Dlgap3, Dmrtb1, Dnase1l2, Dnm2, Dock5, Dppa2,
Dpyd, Dsg3, Dtwd1, Dtx2, Dusp18, Dym, Eapp, Echdc2, Egfl6, Egln1, Enc1, Enpp3, Epha2, Epor, Epyc, Extl1, F13b, Fam151b, Fam81b, Farp2, Fbxl12, Fbxl14, Fcf1, Fgg, Foxc1,
Foxd4, Foxk1, Galc, Gatad2b, Gipc2, Golph3l, Gpr55, Grap, Grm6, Gtf3a, Guca1a, Hal, Hdac9, Hephl1, Higd1c, Hkdc1, Hmgcll1, Hoxb6, Hpgds, Hrh4, Hycc2, Ifrd1, Igfn1, Jph2, Kbtbd12,
Kcnb2, Kcng2, Kcnh3, Kcnk5, Kcnv1, Rbp2, Kiss1r, Klf10, Klf15, Klhl32, Klk5, Krtap15-1, Lctl, Leo1, Lmf1, Lmx1a, LOC102723899, Lpcat1, Lrrc3b, Lrriq4, Ltk, Lyrm1, Mageb18, Map3k10, Mapk4,
Mcat, Mcts1, MMP23B, Mmrn1, Morc1, MRGPRX4, Mst1r, Myf5, Myl2, Mylk3, Mysm1, Mzf1, Naa30, Naf1, Naif1, Nat8, Ndufaf3, Nectin3, Nek8, Nemp1, Neurl2, Nlrc3, Nmral1, Nol4, Nrn1l,
Nt5e, Nubp2, Nudt6, Ocstamp, Oip5, Opn1sw, OR13C8, Or1d2, Or4e2, Or51i2, Otud4, Otulinl, Padi4, Pak5, Pak6, Palmd, Papolb, Pbx1, Pclo, Pcsk9, Pdia5, Pdzrn3, Pheta2, Pigc, Pik3c2g,
Pkd2l2, Pla2g3, Pm20d2, Pnma3, Poldip2, Polr2d, Rbp7, Polr2g, Prag1, Prdm6, Prex1, Procr, Prr9, Psmb10, Ptger3, Pth1r, Rab17, Rab20, Rab33a, Rad51c, Rbm7, Rdm1, REG1A, Rgs20, Rgsl1, Rhoc,
Rhoh, Riiad1, Rilpl2, Rnf169, Rpe, Rragd, Sdr9c7, Sec61b, Selenok, Septin1, Serpinc1, Sesn2, Sh3yl1, Shbg, Sil1, Slc22a14, Slc23a1, Slc41a2, Slc61a1, Slc9a9, SLCO1A2, SLCO6A1, Smarca4, Smurf2, Specc1l,
Spred2, Spry2, Spsb2, Srpk2, Stard3, Stard8, Stat4, Sycp1, Sycp2, Tab2, Tada1, Taf12, Taf1d, TAS2R41, Tcea1, Tes, Tesk2, Tgfbr1, Tmed6, Tmem121, Tmem168, Tmem45b, Tnfrsf11a, Tnnc1, Tom1,
Tom1l1, Tprg1, Tpsg1, Trim11, Ttc13, Ttll11, Tyrp1, Uba1, Ubtd2, Utp25, Vip, Wdfy4, Wdr17, Wdr48, Wfdc8, Wfdc9, Yeats4, Ypel1, Zan, Zbtb42, Zdhhc8, Zfp341, ZNF502, ZNF648, Zscan12

Down-regulated or lower (300):
Dbi Rps24 Canx Glul Ndufs1 Aspa Scyl1 Ccdc6 Bbs2 Rnf14 Dnaja3 Rps27a Snap47 Tmem242 Unc5b Gpi1 Fbxw2 Phldb1 Tead2 Rcan2 Fundc2 Mtss2 CYP2J2 Tarbp2 Rnf130
Prepl mt-Nd3 Slco3a1 Syp Cd248 Nop56 Dmac2 Ugdh Serinc5 Pnkd Acta1 Wscd1 Bend5 Rhog Tle5 Ank1 Tmem50b Dlx3 Slc25a12 Slc25a17 Ndufv2 Mbp Fbrs Cdc16 Ogdh
Selenop Tecr Exosc5 Rpl14 Cst3 Plp1 Gas6 Chgb Pde9a Ca2 Rpl7a Spon1 Eif4g2 Ubqln1 Rtkn Abat Ric8a Sema6d Idh3a FAM127C Jun Tatdn2 Psmb11 Eno2 Ubn2
Rpl23 Atp13a5 Tspan2 Chchd10 Ap2m1 Bex1 Peg3 Trim59 Nrsn2 Mpnd Qdpr Gltp Clk1 C1ORF198 Ing4 Plekhg3 Ctsb Grina Mns1 Tuba1a Rab13 Pacs2 Cramp1 Stmn3 Ppp1r18
Atp2b3 Map2k6 Mobp Pcyt2 Dtx3 Rpl6 Ccdc47 Abhd14b Chrnb2 Zfp219 Atp6v0b Sptlc2 Olig1 Fnbp1 Lgmn Rasa1 Daam2 Omg Rpl8 Pop4 Ephb1 Mag Rpl35a Galns Tmem63a
Cuedc2 Apoe Rnf208 Uqcrfs1 Rpl17 Gars1 Bcap31 Pllp Myh14 Ndufa6 Sncb Tpt1 Chd4 Pgam1 Dnajc11 Ptgr2 Rit2 Smyd2 Cmtm5 Maged1 Mpdu1 Acsl6 Cox6b1 Pelo Apc
Csrp1 Tpst2 Cadm3 Ndrg2 Hsp90b1 Rap1gap Nap1l5 Acrbp Rap1gds1 Coro1c Stac2 Ocln Rcc2 Tspan3 Caskin2 Rhpn2 Ndufv3 Ints1 Chchd2 Qki Irak1 Plekhh1 Bckdhb Aplp1 Lamp1
Psmb1 ZNF358 Cacna2d2 Nap1l2 Nr4a2 Ddx5 Sgk1 Gpr137 Aldoa Mast2 Pnpo Sirt2 Amfr Atp5po Phf10 Ttyh2 Map4k4 Rnf13 Slc44a1 Acsf3 Slc9a7 Zdhhc20 Rps7 Atf4 Arrdc3
Dennd5a Krt26 Pnma8b Mrps22 CTSV Kbtbd11 Aldh1l1 Aasdhppt Prrc2c KIAA0100 Sox10 Ngdn Aldh5a1 Napb Smarca2 Sez6l2 Tubb3 Tulp1 Septin3 Bcan Slc25a3 Spock2 Haghl Eef1a2 Mus81
Erh Ptdss2 Fa2h Rbm4 Fez1 Slain1 Camk2g Cct7 Paip2b Sema4g P4hb Sarnp Tuba1b Slc25a11 Ctsd Pex16 Tmbim1 Bsg Kif1a Gprc5b Nfe2l1 Rpl13 Tmem33 Ank Ndn
Adam23 Tubb2a Naca Ndrg1 Armcx1 Nherf2 Gjc3 Rbm14 Enpp5 Gabarap Ube2l3 Chd6 Ncs1 Uckl1 Lmtk3 Gatm Mog Bclaf1 Heatr5b Pde6d Rbms3 Leng8 Scg5 Tspan9 Dpp6
Cd81 Zfp280c Osbpl9 Cldn11 Rab31 Ccpg1 Vdac3 Dad1 Add2 Ache Faim2 Bin1 Eif2ak4 Nefh Ik Zscan22 Trpc4ap Kndc1 Cenpf Paip2 Cryab Sdf2 Astn2 Flywch1 Pfkm
